EDEM3 (Homo sapiens): relations recorded in MSigDB transcription factor motif sets

EDEM3 has its expression controlled by AHR; ELF2; ELK1; ETV7; HNF1A; LEF1; MEIS1; NRF1; PBX1; SP1; TCF3; ZEB1.